Relations of Homo sapiens ITPR2 in MSigDB transcription factor motif sets, through Pathway Commons

ITPR2 has its expression controlled by ELF1; ETS1; ETS2; ETV4; GABPA; GABPB2; MYOD1; OR5I1; SP1; SPI1; TCF3.